Set: regulation of DNA-dependent DNA replication (GO:0090329)
Species: Caenorhabditis elegans
Database: WormEnrichr library Coexpression Predicted GO Biological Process 2018
Set type: genes predicted for the term from their co-expression with genes already linked to it

Genes (67):
spe-39, tiar-1, wrm-1, sex-1, chk-1, scc-3, eri-3, pro-1, hcp-6, lin-40, polq-1, nfx-1, mix-1, brc-1, arx-6, pbrm-1, hmg-1.1, pola-1, rtel-1, lsy-12, smg-8, nfyb-1, knl-3, klp-19, dao-5,
Y17G7B.18, xpc-1, unc-61, epc-1, ced-4, spr-5, clk-2, dna-2, pig-1, spdl-1, brc-2, ani-1, ced-9, par-2, dog-1, aap-1, xnp-1, let-502, unc-59, mtcu-2, mes-4, let-607, hpr-9, emb-30, cyk-4,
let-418, mel-28, smc-4, lin-54, thoc-2, zyg-9, jmjd-1.2, ekl-4, rsa-2, spd-1, scc-1, msh-6, ztf-8, hcp-4, him-1, cdc-14, Y54E10A.10
